Organism: Xenopus laevis
Source: Gene Ontology annotations
Aspect: biological process
Evidence codes: IEA electronic annotation; ISS sequence or structural similarity

Genes annotated directly (2):
- mat2b.L (methionine adenosyltransferase 2 non-catalytic beta subunit L homeolog): acts upstream of or within, ISS; IEA
- mettl16.L (methyltransferase 16, RNA N6-adenosine L homeolog): acts upstream of, ISS

Genes annotated directly: acts upstream of or within, IEA (4):
mat1a.L mat1a.S mat2a.L mat2a.S

GO term: S-adenosylmethionine biosynthetic process
The chemical reactions and pathways resulting in the formation of S-adenosylmethionine, S-(5'-adenosyl)-L-methionine, an important intermediate in one-carbon metabolism.
Identifier: GO:0006556
Synonyms: S-adenosyl methionine biosynthesis; S-adenosyl methionine biosynthetic process; S-adenosylmethionine anabolism; S-adenosylmethionine biosynthesis; S-adenosylmethionine formation; S-adenosylmethionine synthesis
Parent terms: is a sulfur compound biosynthetic process; is a S-adenosylmethionine metabolic process
